Gene list: NADSYN1
Species: Homo sapiens
Database: Harmonizome dataset Pathway Commons Protein-Protein Interactions
Description: NAD synthetase 1. Nicotinamide adenine dinucleotide (NAD) is a coenzyme in metabolic redox reactions, a precursor for several cell signaling molecules, and a substrate for protein posttranslational modifications. NAD synthetase (EC 6.3.5.1) catalyzes the final step in the biosynthesis of NAD from nicotinic acid adenine dinucleotide (NaAD).[supplied by OMIM, Apr 2004] (NCBI Entrez Gene Database, 55191)
Link: http://www.ncbi.nlm.nih.gov/gene/55191
Set type: interacting protein
Association: protein-protein associations from low-throughput or high-throughput protein-protein interaction data
Measurement: association by data aggregation

Genes (253):
UBA1, SRP14, BABAM2, DCTN2, SPTBN1, COPS5, GDI1, ACSS2, CYFIP1, XPO1, ACTB, SEPTIN2, HSPA2, EZR, MLF2, PAICS, DNAJB6, SUPT16H, PTER, ANXA2, G6PD, STAT1, RAN, EHD1, MYL6B,
FNTB, PDXK, SRP72, PPP2R1A, FUBP1, ST13P4, CUL3, SEC23A, ARHGDIB, BPNT1, MYO6, SPTAN1, NEDD4, CD9, SCP2, BZW2, PDCD6, ATP6V1H, UBQLN1, DTYMK, COPG1, CAPZA2, MAPK8, EPB41L2, ANPEP,
UBD, OLA1, RAB11A, TXLNG, PTGES3, CFL1, ELMO1, NAP1L1, RAC1, TMPO, TPM3, TAGLN2, LDHA, IPO4, BAG2, LASP1, PFKP, CAPZB, AP3S1, SEPTIN9, ANXA7, ACSL4, ENO1, GPA33, IQGAP1,
PPIB, C11orf58, PRPS2, PRDX1, PDIA3, MYH9, TKFC, RSU1, LGALS4, PKM, SRP68, AP1B1, CAPG, PLS1, PFKM, IPO5, PYGB, OSBP, CES2, MVB12A, COPS7A, FIG4, PLIN3, CAPZA1, VAC14,
HSPA1L, CUTC, SERBP1, COPB2, MYO1B, DNM2, DRG1, PCBP1, DNAAF5, GLMN, KNTC1, SET, MYO1C, LTN1, TLN1, UBE2N, FLNC, MINPP1, STARD10, COPS2, XPOT, UBE2O, KLC4, BAG6, OXSR1,
RAB5B, COPS8, COG1, IQGAP3, COPS6, HUWE1, CASP3, RAB11B, PIP4K2C, RAB7A, PHGDH, USP19, ACTA2, HMGB1, COPS3, CBS, NRF1, VPS35, FLNB, DYNC1H1, EXOC4, RAB5C, COPS4, ZW10, MROH1,
SERPINB6, MAPK3, CLTCL1, UNC45A, SEPTIN7, NTPCR, PRKDC, AGR2, XPO5, PFKFB2, GNE, COPS7B, MYL12B, CCDC22, ARRB1, HSPA1B, ARFGEF2, PCNA, PPIA, DNAAF2, MYH11, SNX2, SMG1, ARHGAP1, ACTG1,
AIP, EFHD2, TTC39B, CAND1, MX1, HSP90AA1, COPA, ESYT1, AIMP1, NPM1, LAP3, ACTN1, UBC, MYH14, HSP90AB1, PRKCA, MYO1E, SGTA, ASAH1, TPT1, COPB1, DSTN, MAP7, STAT3, HSPA4L,
UBXN1, XPO7, GPN1, CSE1L, CUL4A, COPZ1, ANXA11, WDR11, ECPAS, CDC37, CUL2, FLNA, MYO1F, COASY, FANCD2, TRIM28, ATP6V1B2, TNPO1, FANCI, RCC2, TP53I3, MYL6, PLCD3, COG4, COG6,
RAC2, RACK1, ARF1, CLTA, FASN, ARCN1, MSN, ILF3, VSNL1, NCKAP1, KIF5B, IQGAP2, GAPDH, COPG2, BZW1, TALDO1, PLEK2, RAB10, STRN3, KPNB1, STUB1, ACACA, ALYREF, CLTC, PLA2G4A,
SERPINB1, UPF1, PFKL
